# Langerhans cell, Skin, Squamous cell carcinoma(SCC)

Organism: Mus musculus
Source: CellMarker 2.0
Tissue: Skin
Condition: Squamous cell carcinoma(SCC)

Marker genes (1):
- Cd207 (CD207 antigen): experiment (PMID 31031009)

Cell Ontology: CL:0000453
Papers: Adaptive Immune Resistance Emerges from Tumor-Initiating Stem Cells. Cell 2019 (PMID 31031009)
